Pathway: PID_NFKAPPAB_CANONICAL_PATHWAY
Species: Rattus norvegicus
Database: MSigDB C2, Enrichment Map gene sets
Note: members projected from human orthologs

Genes (21):
Atm, Bcl10, Birc2, Chuk, Cyld, Erc1, Ikbkb, Ikbkg, Malt1, Nfkb1, Nfkbia, Prkca, Ran, Rela, Ripk2, Sspo, Tnf, Tnfrsf1a, Traf6, Ube2d3, Xpo1
